Set: HDMYZ
Species: Homo sapiens
Database: Harmonizome dataset CCLE Cell Line Gene Mutation Profiles
Set type: cell line
Association: gene-cell line associations by mutation of gene in cell line
Measurement: gene mutation by hybrid capture sequencing

Genes (86):
- AAK1 (AP2 associated kinase 1)
- ABL1 (ABL proto-oncogene 1, non-receptor tyrosine kinase)
- ADAM17 (ADAM metallopeptidase domain 17)
- ADAM22 (ADAM metallopeptidase domain 22)
- ADAM28 (ADAM metallopeptidase domain 28)
- ADGRG4 (adhesion G protein-coupled receptor G4)
- AKAP12 (A-kinase anchoring protein 12)
- ALPK1 (alpha kinase 1)
- ALPK2 (alpha kinase 2)
- ARHGEF7 (Rho guanine nucleotide exchange factor 7)
- ARID1A (AT-rich interaction domain 1A)
- ASPH (aspartate beta-hydroxylase)
- BCR (BCR activator of RhoGEF and GTPase)
- CDH1 (cadherin 1)
- CDK10 (cyclin dependent kinase 10)
- CEP43 (centrosomal protein 43)
- CIITA (class II major histocompatibility complex transactivator)
- CLTCL1 (clathrin heavy chain like 1)
- CSMD3 (CUB and Sushi multiple domains 3)
- CYP27B1 (cytochrome P450 family 27 subfamily B member 1)
- DACH1 (dachshund family transcription factor 1)
- DNAH8 (dynein axonemal heavy chain 8)
- EDN1 (endothelin 1)
- EIF4E (eukaryotic translation initiation factor 4E)
- EP300 (EP300 lysine acetyltransferase)
- ETV1 (ETS variant transcription factor 1)
- F8 (coagulation factor VIII)
- FANCC (FA complementation group C)
- FLI1 (Fli-1 proto-oncogene, ETS transcription factor)
- FLNA (filamin A)
- FN1 (fibronectin 1)
- GRIA3 (glutamate ionotropic receptor AMPA type subunit 3)
- GUCY2C (guanylate cyclase 2C)
- HIF1A (hypoxia inducible factor 1 subunit alpha)
- ILK (integrin linked kinase)
- ITPR2 (inositol 1,4,5-trisphosphate receptor type 2)
- LMNA (lamin A/C)
- MAF (MAF bZIP transcription factor)
- MAML3 (mastermind like transcriptional coactivator 3)
- MAP3K1 (mitogen-activated protein kinase kinase kinase 1)
- MAP3K14 (mitogen-activated protein kinase kinase kinase 14)
- MAPK6 (mitogen-activated protein kinase 6)
- MAPKAPK3 (MAPK activated protein kinase 3)
- MAST4 (microtubule associated serine/threonine kinase family member 4)
- MCM3AP (minichromosome maintenance complex component 3 associated protein)
- MECOM (MDS1 and EVI1 complex locus)
- MLLT1 (MLLT1 super elongation complex subunit)
- MYH11 (myosin heavy chain 11)
- NACA (nascent polypeptide associated complex subunit alpha)
- NCAM1 (neural cell adhesion molecule 1)
- NCOA2 (nuclear receptor coactivator 2)
- NEK3 (NIMA related kinase 3)
- NFIA (nuclear factor I A)
- NOTCH4 (notch receptor 4)
- NPM1 (nucleophosmin 1)
- NR1H2 (nuclear receptor subfamily 1 group H member 2)
- NRAS (NRAS proto-oncogene, GTPase)
- NUP214 (nucleoporin 214)
- PATZ1 (POZ/BTB and AT hook containing zinc finger 1)
- PAX3 (paired box 3)
- PAX5 (paired box 5)
- PDE4DIP (phosphodiesterase 4D interacting protein)
- PDGFRA (platelet derived growth factor receptor alpha)
- PGGT1B (protein geranylgeranyltransferase type I subunit beta)
- PGR (progesterone receptor)
- PIK3C2G (phosphatidylinositol-4-phosphate 3-kinase catalytic subunit type 2 gamma)
- PLK3 (polo like kinase 3)
- PMS1 (PMS1 homolog 1, mismatch repair system component)
- PRKDC (protein kinase, DNA-activated, catalytic subunit)
- PTPN1 (protein tyrosine phosphatase non-receptor type 1)
- RAF1 (Raf-1 proto-oncogene, serine/threonine kinase)
- RANBP9 (RAN binding protein 9)
- RAPGEF2 (Rap guanine nucleotide exchange factor 2)
- RECQL4 (RecQ like helicase 4)
- SIK3 (SIK family kinase 3)
- STK31 (serine/threonine kinase 31)
- TEC (tec protein tyrosine kinase)
- TGFB2 (transforming growth factor beta 2)
- TMEM123 (transmembrane protein 123)
- TNFRSF11B (TNF receptor superfamily member 11b)
- TOX3 (TOX high mobility group box family member 3)
- TP53 (tumor protein p53)
- TTN (titin)
- VEGFC (vascular endothelial growth factor C)
- WNK3 (WNK lysine deficient protein kinase 3)
- ZFYVE9 (zinc finger FYVE-type containing 9)
